abnormal cartilage tissue morphology in the hindlimb
Xenopus tropicalis, Xenbase phenotype annotations

A morphological abnormality of the cartilage tissue in the hindlimb.

Identifier: XPO:0141573
Synonyms: Abnormal morphology of the cartilage tissue in the hindlimb

Genes whose perturbation gives this phenotype (3):
- ift172 (intraflagellar transport 172): CRISPR PMID:34548398
- ift70a (intraflagellar transport 70a): CRISPR PMID:34548398
- ift80 (intraflagellar transport 80): CRISPR PMID:34548398
